# U6 snRNA (adenine(43)-N6)-methyltransferase activity

Organism: Homo sapiens
Source: Gene Ontology annotations
Aspect: molecular function
Evidence codes: IBA biological aspect of ancestor; IDA direct assay; IEA electronic annotation

Catalysis of the reaction: adenosine in U6 snRNA + S-adenosyl-L-methionine = H+ + N(6)-methyladenosine in U6 snRNA + S-adenosyl-L-homocysteine.

Genes annotated directly (1):
- METTL16 (methyltransferase 16, RNA N6-adenosine): enables, IDA PMID:28525753; IDA PMID:29051200; IDA PMID:32266935; IEA; 1 more

Identifier: GO:0120048
Synonyms: U6 snRNA m(6)A methyltransferase activity
Parent terms: is a snRNA methyltransferase activity
